RNA polymerase II-specific DNA-binding transcription factor binding
Macaca mulatta, Gene Ontology annotations

Binding to a sequence-specific DNA binding RNA polymerase II transcription factor, any of the factors that interact selectively and non-covalently with a specific DNA sequence in order to modulate transcription.

Identifier: GO:0061629
Synonyms: RNA polymerase II sequence-specific DNA binding transcription factor binding; RNA polymerase II sequence-specific DNA-binding transcription factor binding
Parent terms: is a DNA-binding transcription factor binding
Child terms with annotated genes: nuclear receptor binding (102); aryl hydrocarbon receptor binding (8); Tat protein binding (9); NF-kappaB binding (25); NFAT protein binding (3); STAT family protein binding (5)
Aspect: molecular function
Evidence codes: IBA biological aspect of ancestor; IEA electronic annotation

Genes annotated directly (4):
- WWP2 (WW domain containing E3 ubiquitin protein ligase 2): enables, IBA; IEA
- ANKRD1 (ankyrin repeat domain 1): enables, IBA; IEA
- ZFPM1 (zinc finger protein, FOG family member 1): enables, IEA; IBA
- ZFPM2 (zinc finger protein, FOG family member 2): enables, IEA; IBA

Genes annotated directly: enables, IEA (146):
AHR, AR, ARNT, ATF2, ATF4, BBS10, BBS2, BBS4, BBS7, BHLHE41, CD34, CHD4, CITED2, CREB1, CREBBP, CTNNB1, DACT1, DDIT3, DHX9, DMAP1, DNMT3A, DUSP26, E4F1, EGR2, EP300,
EPAS1, ETS1, ETS2, FBP1, FOS, FOXC1, GATA1, GATA2, GATA3, GATA4, GATA6, GBX2, GFI1B, GSC, GSK3B, GTF2A1, GTF2A2, GTF2I, HAND1, HAND2, HCLS1, HDAC1, HDAC2, HDAC5, HDAC9,
HES1, HES6, HEY1, HEY2, HIF1A, HIF1AN, HIPK2, HIRA, HNF4A, HSPB1, ID2, IFI27, ISL1, JUN, KAT8, KDM1A, KEAP1, KLF4, LDB1, LHX3, LMO2, MAD2L2, MED1, MEF2A, MEF2C,
MEF2D, MIXL1, MKKS, MLX, MLXIPL, MTA1, MTA2, MTDH, MYOCD, MYOD1, NCOA2, NCOR1, NEUROD1, NFE2L2, NHLH2, NIF3L1, NKX2-1, NKX2-5, NR0B1, PARP1, PIAS2, PITX1, PITX2, POU1F1, POU4F1,
PPARA, PPARGC1A, PRKDC, PRRX1, RAD23B, RB1, RBBP8, RBPJ, RBX1, REST, SDR16C5, SETD3, SIN3A, SMAD2, SMAD3, SOX17, SP3, SPEN, SPI1, SRF, STAT3, STING1, STK4, TAF1, TAL1,
TBK1, TBP, TBX20, TBX3, TBX5, TBX6, TBXT, TCF23, TCF3, TCF7L2, TEAD3, TFDP3, TP53, TP53BP1, TP73, TRIB1, TRIB2, TTC8, UBXN7, UHRF2, ZBTB8A

Genes annotated directly: enables, IBA (4):
- PSMD10 (proteasome 26S subunit, non-ATPase 10)
- TNKS2 (tankyrase 2)
- ANKRD2 (ankyrin repeat domain 2)
- ANK3 (ankyrin 3)

Further genes annotated to more specific terms (125):
PROX1, KDM5D, TRIM24, DLL1, MED16, LRIF1, RELA, MED13, SLC30A9, SRARP, TAF10, PSMA6, KDM4C, NR0B2, NR1H4, NOTCH2, TACC1, NKX3-1, DNAJA1, TAF4B, LOC700564, ANKRD42, TP53BP2, MDFIC, NRIP1,
FOXH1, DTX3L, GTF2B, TOB2, PADI2, NCOA1, MMS19, LCOR, LATS1, JUP, TAF7, WBP2, ARID5A, PARK7, ANXA4, TCF21, NR4A2, HDAC3, PKN1, ESR1, CNOT1, ZBTB7A, SETD6, COMMD6, SIRT1,
TGFB1I1, FAF1, VDR, DNAAF4, PAGR1, TRIM68, GTF2H1, SMARCB1, COMMD7, NCOA3, AKAP8, FOXP1, RNF6, TACC2, MED30, RNF25, BRD8, TRIP4, KDM3A, PTPRT, THRAP3, BMAL1, DDX54, TAF4, CDK5RAP3,
SMARCE1, CCDC62, WIPI1, CRY2, ARNT2, PDCD11, SMARCA4, SMARCD3, NPM1, GABARAPL1, ACTN4, CALR, LEF1, PRKCB, TAF11, CRX, FOXP3, PRMT2, TMF1, NSD1, DCAF1, AIP, MED12, STAT5B, NR1I2,
SNW1, PPARGC1B, BRMS1, RXRA, ARID1A, CTDP1, NCOA6, DDX5, TAF6, NFKBIA, BUD31, BCL10, TADA3, RARG, STRN, CTBP2, ACTB, MED25, NCOA7, MED4, RNF14, ZNF366, BCAS3, PARP9, CRY1
